# CIPROXIFAN

Organism: Homo sapiens
Source: Probes & Drugs

Targets (14):
- ACHE (acetylcholinesterase (Yt blood group)): biochemical pActivity 4.07; cellular pActivity 4.07
- ADRA2A (adrenoceptor alpha 2A): biochemical pActivity 7.37; cellular pActivity 7.37
- ADRA2C (adrenoceptor alpha 2C): biochemical pActivity 7.2; cellular pActivity 7.2
- BCHE (butyrylcholinesterase): biochemical pActivity 4.11
- CYP51A1 (cytochrome P450 family 51 subfamily A member 1): biochemical pActivity 7.3
- HRH1 (histamine receptor H1): antagonist; biochemical pActivity 5.0
- HRH2 (histamine receptor H2): antagonist; biochemical pActivity 5.0
- HRH3 (histamine receptor H3): antagonist; biochemical pActivity 7.0; cellular pActivity 7.2
- HRH4 (histamine receptor H4): antagonist; biochemical pActivity 5.73; cellular pActivity 5.97
- HTR3A (5-hydroxytryptamine receptor 3A): biochemical pActivity 6.52
- MAOA (monoamine oxidase A): biochemical pActivity 4.95; cellular pActivity 4.94
- MAOB (monoamine oxidase B): biochemical pActivity 5.7; cellular pActivity 5.68
- NPC1 (NPC intracellular cholesterol transporter 1): biochemical pActivity 5.64
- RAB9A (RAB9A, member RAS oncogene family): biochemical pActivity 5.64
